Gene list: Diencephalic syndrome
Species: Homo sapiens
Database: Enrichr library Rare Diseases AutoRIF Gene Lists
Set type: genes associated with a disease
Resource: https://amp.pharm.mssm.edu/geneshot/

Genes (70):
AUH DDC MAL FST PRKN OSCAR SIM2 CEACAM5 PITX3 PITX1 GFAP GLI3 BCR TTPA ARC PRL NKX2-2 DONSON CAST HP ARX AMT ARNT SRI RHO
SP6 COL1A1 BRAF FOS PITX2 IGF2BP3 AQP4 PER1 POLE EFS MTOR BTBD9 RAN MEIS1 C5 FAS CIC CA2 WDR73 CHAT IMP3 CD4 CA3 POMC NES
CRH DACT2 RIOX2 IGF1 LAMA1 GHRH EYS HGS ALMS1 TRH CA1 DLX1 NF1 PKHD1 TNF SHH NOS1 MAP2K5 SELENOT COL2A1
